Organism: Rattus norvegicus
Source: miEAA, miRBase Seed family mature

microRNAs (1):
- rno-miR-702-5p

microRNA set: UGAGUGG
